Organism: Danio rerio
Source: Gene Ontology annotations
Aspect: biological process
Evidence codes: ISS sequence or structural similarity

Genes annotated directly (1):
- nr5a2 (nuclear receptor subfamily 5, group A, member 2): involved in, ISS

GO term: somatic stem cell population maintenance
Any process by which an organism retains a population of somatic stem cells, undifferentiated cells in the embryo or adult which can undergo unlimited division and give rise to cell types of the body other than those of the germ-line.
Identifier: GO:0035019
Parent terms: is a stem cell population maintenance
